# assembly of large subunit precursor of preribosome (GO:1902626)

Organism: Homo sapiens
Source: miEAA, GO Annotations indirect mature

microRNAs (17):
hsa-miR-505-3p, hsa-miR-519d-5p, hsa-miR-10a-3p, hsa-miR-525-5p, hsa-miR-3616-5p, hsa-miR-1279, hsa-miR-5681a, hsa-miR-5700, hsa-miR-488-3p, hsa-miR-3180-5p, hsa-miR-573, hsa-miR-520a-5p, hsa-miR-92a-3p, hsa-miR-484, hsa-miR-548an, hsa-miR-6730-5p, hsa-miR-3662
